Gene list: cd4
Species: Homo sapiens
Database: Harmonizome dataset GeneRIF Biological Term Annotations
Description: CD4 molecule. This gene encodes a membrane glycoprotein of T lymphocytes that interacts with major histocompatibility complex class II antigenes and is also a receptor for the human immunodeficiency virus. This gene is expressed not only in T lymphocytes, but also in B cells, macrophages, and granulocytes. It is also expressed in specific regions of the brain. The protein functions to initiate or augment the early phase of T-cell activation, and may function as an important mediator of indirect neuronal damage in infectious and immune-mediated diseases of the central nervous system. Multiple alternatively spliced transcript variants encoding different isoforms have been identified in this gene. [provided by RefSeq, Aug 2010] (NCBI Entrez Gene Database, 920)
Set type: biological term
Association: gene-biological term associations from literature-supported statements describing functions of genes
Measurement: association by literature curation

Genes (520):
ABCB1, ABCC1, ABCC2, ACAN, ACP3, ADA, ADAM17, ADGRE5, ADRB2, AFP, AGER, AHR, AIRE, AKT1, ALOX15, ANGPT2, ANPEP, ANXA1, AP2A2, AP2M1, APOA1, APOBEC3F, APOBEC3G, APOE, APP,
ARF6, ARNT2, AURKA, B4GALT1, BACH2, BANF1, BCL2, BCL2L11, BCL2L14, BIRC5, BIRC7, BMI1, BRAP, BRD4, BST2, BTLA, C1QBP, C6orf120, CAMP, CASP1, CASP8, CAV1, CBL, CCL11, CCL17,
CCL19, CCL20, CCL21, CCL22, CCL24, CCL3, CCL3L1, CCL4, CCL5, CCN2, CCNT1, CCR2, CCR3, CCR4, CCR5, CCR6, CCR7, CCR8, CCR9, CD14, CD160, CD19, CD1D, CD2, CD209,
CD226, CD24, CD244, CD247, CD27, CD274, CD28, CD36, CD38, CD3G, CD4, CD40, CD40LG, CD44, CD46, CD47, CD5, CD53, CD55, CD59, CD6, CD63, CD69, CD7, CD70,
CD74, CD80, CD81, CD86, CD8A, CD8B, CD9, CD99, CDK9, CDKL2, CDKN2A, CEL, CFL1, CFTR, CIITA, CISH, CLDN2, CLEC4A, CLEC4C, CLECL1, CMKLR1, COMMD1, COPS5, CR2, CREM,
CRP, CSAG2, CSF2, CSF3, CTAG1B, CTAG2, CTLA4, CTNNB1, CTSL, CTSV, CX3CR1, CXCL10, CXCL11, CXCL12, CXCL8, CXCR1, CXCR2, CXCR3, CXCR4, CXCR5, CYP2D6, CYP3A4, DEFA5, DEFB4A, DLL1,
DNASE1, DNMT1, DPP4, DRAM1, DUSP6, EBI3, ENTPD1, EOMES, EPO, EPOR, ERBB2, ETS1, F2, F2R, F3, F8, FAP, FAS, FASLG, FCGR3B, FGF2, FLG, FLT3LG, FOSL2, FOXO1,
FOXO3, FOXP3, FUT3, FYN, G6PC2, GADD45A, GATA3, GDE1, GNLY, GPR15, GSK3B, GSN, GZMB, HAMP, HAVCR2, HIF1A, HLA-A, HLA-B, HLA-DMB, HLA-DPA1, HLA-DPB1, HLA-DQA1, HLA-DQB1, HLA-DRA, HLA-DRB1,
HLA-DRB3, HLA-G, HMGB1, HMOX1, HNF1A, HRAS, HRH4, HSPD1, HTATSF1, ICAM1, ICAM3, ICOS, ICOSLG, ID2, IDO1, IFI16, IFI30, IFNA1, IFNAR1, IFNB1, IFNG, IFNGR2, IFNL3, IGHE, IKBKB,
IL10, IL10RA, IL12A, IL12B, IL12RB1, IL13, IL13RA1, IL15, IL15RA, IL16, IL17A, IL17D, IL17F, IL17RB, IL18, IL18R1, IL1A, IL1B, IL2, IL21, IL22, IL23A, IL23R, IL25, IL27,
IL2RA, IL2RB, IL2RG, IL3, IL31, IL33, IL3RA, IL4, IL4I1, IL5, IL6, IL6R, IL7, IL7R, IL9, IRF1, IRF4, ITGA1, ITGA4, ITGA5, ITGAE, ITGAL, ITGAX, ITGB1, ITGB2,
ITGB7, ITK, JAK1, JAK2, JUN, KAT6A, KCNK5, KDR, KIR2DL1, KIR2DL2, KIR2DL3, KIR2DS2, KIR3DL1, KIR3DL2, KLF2, KLK4, KLRB1, KLRC1, KLRC2, KLRD1, KLRG1, KLRK1, KRT7, LAG3, LARP7,
LAT, LCK, LEF1, LEP, LGALS1, LGALS9, LIF, LIMS1, LRP1, LRRC32, LTB, LTB4R2, LTBR, LTF, LY75, MAF, MAFB, MAGEA3, MAGEA6, MAP2K1, MAPK14, MAPK8, MAPT, MBD2, MBD4,
MBP, MCAM, MDK, MECP2, MGAT5, MICA, MIF, MIR132, MIR142, MIR155, MIR15A, MIR17, MIR181A1, MIR181A2, MIR181B1, MIR181C, MIR184, MIR200A, MIR21, MIR210, MIR223, MIR24-1, MIR29A, MIR451A, MLANA,
MMP2, MMP9, MOG, MPIG6B, MPL, MPZL2, MSH2, MTOR, MUC1, MYB, MYH6, NCAM1, NCR1, NCS1, NFATC2, NFIB, NFKB1, NFKBIA, NOD2, NOS2, NPM1, NPPA, NR4A2, OSM, OSMR,
P2RX7, PAK2, PANX1, PBX1, PDCD1, PDCD1LG2, PDCD6IP, PDE4B, PDGFB, PECAM1, PHPT1, PI4K2B, PIK3C2B, PIK3CG, PIM1, PIN1, PIP5K1A, PLSCR1, PLSCR4, PMS1, POLR2A, PON1, POU5F1, PPM1A, PRDM1,
PRF1, PRTN3, PSIP1, PTGDR2, PTGS2, PTH, PTK2, PTPN6, PTPRC, PTPRK, RAB4A, RAC1, RAC2, RAG1, RELA, RFX1, RIGI, RNF128, RPS4Y1, RUNX1, S100A7, S1PR1, SAG, SAMHD1, SCGB2A2,
SCN4B, SCN5A, SDC2, SDC4, SELL, SELP, SELPLG, SEMA3A, SH2D1A, SHH, SIGLEC7, SLAMF1, SLAMF6, SLC22A1, SLC22A2, SLC2A1, SLC30A8, SLPI, SMAD3, SMAD7, SOCS1, SOCS3, SPN, SPP1, SSX4,
ST3GAL1, STAT1, STAT3, STAT4, STAT5A, STAT5B, STAT6, SUPT7L, SUSD2, SUV39H1, SYCP1, SYN1, TBX21, TCF7, TCIRG1, TERT, TGFB1, TGFBR2, THY1, TIRAP, TLN1, TLR2, TLR3, TLR4, TLR7,
TLR8, TLR9, TMC8, TNF, TNFAIP3, TNFRSF10B, TNFRSF10D, TNFRSF11B, TNFRSF14, TNFRSF18, TNFRSF1B, TNFRSF21, TNFRSF4, TNFRSF8, TNFRSF9, TNFSF10, TNFSF11, TNFSF12, TNFSF13B, TNFSF15, TNFSF4, TP53, TP63, TPI1, TRB,
TRIM27, TRIM5, TRIP6, TRPC3, TSLP, UBXN11, ULBP2, VAV1, VDR, VEGFA, VIM, VIPR1, VIPR2, WFDC1, WT1, XCL1, XPO1, ZAP70, ZBTB7B, ZC3H12A
